Organism: Homo sapiens
Source: Enrichr library Rummagene kinases
Set type: gene sets mined from supplementary tables of open-access papers
Resource: https://rummagene.com/

Genes (228):
ESR2, CPNE1, LY6E, LACTB2, CTSB, ENO1, S100A10, FTL, TMEM50A, S100A6, RUNDC3B, DEPP1, GBP3, GNAI1, RPLP1, FABP5, BST2, CRIM1, SCOC, AKR1C3, SLC3A2, S100A4, DACH1, RPS18, BAX,
GPX3, H2AZ1, CDC25B, LY96, CAV1, ADH1A, EMCN, GPANK1, H3-5, REEP2, FABP5P3, RPL3, SLC47A1, FAM167B, UBXN1, DYSF, IGFBP7, LGALS3, DCN, SH3BGRL3, PSMC5, NMI, TRIB2, MGP, RPS17,
CD63, SRP14, TMSB10, SERHL2, PRXL2C, TLNRD1, ENAH, COXFA4L2, RPL13A, CFL1, DUSP23, IQCK, PPIB, RPS14, GSTP1, ACTG1, PNRC1, H2AC8, AKR1C2, ADAMTS6, CLNK, SSR4, MAGEH1, ZFP36L2, TSPAN13,
INO80D, PPP1R14A, TPP1, ARL16, HDAC1, RAMP3, VIM, AKR1C4, CTBS, NR5A2, ARF5, RCN1, CCL2, RASSF9, HMCN1, RHOC, IFI27L2, RNASE1, ZNF608, NOP10, MAP3K8, SERHL, NR2F2, MGST1, CDH13,
UBE2J1, ABCB1, VSIR, APOL2, GNG11, EFNB1, PRMT1, ARRDC3, GPRC5B, TIMP1, CAV2, TBX3, CAVIN3, TMED9, ASRGL1, MYCT1, NRN1, IFI27, APOL1, RPS29, PRRG2, FXYD5, CASP4, TMEM26, KCNJ1,
HSP90B1, IFITM2, SNCG, TUBB, HSPA1B, SLC29A1, CST3, ETS2, MMRN2, SELENOP, PLP2, S100A11, TMSB4X, GABRR2, RPL18, RPLP2, C1R, HRCT1, LMNA, PTP4A3, SELENOM, ISG15, ICAM1, PLS3, NPC2,
FKBP2, APOE, SERPINH1, LPAR6, PTGER4, EDN1, ADH1B, GBP1, CXCL12, CALCRL, CCN1, CASP5, ORMDL1, GIMAP7, CFD, PPIA, RBX1, H2AC4, CALR, ADAMTS9, FEZ2, LAP3, ZFP36L1, A2M, C7,
EMP3, SEC62, NUTF2, SPARC, IFI27L1, CSF1, RAMP2, HSP90B2P, TMEM88, LAPTM4A, TM4SF1, IGFBP5, SPHK1, TRIML2, VAMP5, ACTB, PFN1, CD34, ASS1, GBP2, APOD, RABAC1, H3-3A, NUPR1, SERPING1,
MYL6, MYH6, SYNE2, KHDRBS2, PTMA, ANGPTL4, SEC61B, PZP, SERPINF1, DDX39A, MRRF, LRP1, FABP4, PSAP, TNFSF10, JTB, FADS3, PLK2, SLC47A2, ADH1C, RANBP1, THBD, HIC1, AKR1C1, GASK1B,
IFITM3, TINAGL1, MEOX1

Set: PMC9528698-NIHMS1835045-supplement-Supp Table 34 1.Xlsx-Control TTN-Gene TTN
Study: PMC9528698
